osteosarcoma
Homo sapiens, Harmonizome dataset OMIM Gene-Disease Associations

A sarcoma originating in bone-forming cells, affecting the ends of long bones. It is the most common and most malignant of sarcomas of the bones, and occurs chiefly among 10- to 25-year-old youths. (From Stedman, 25th ed). A malignant mesenchymal tumor arising from the bone.|A usually aggressive malignant bone-forming mesenchymal tumor, predominantly affecting adolescents and young adults. It usually involves bones and less frequently extraosseous sites. It often involves the long bones (particularly distal femur, proximal tibia, and proximal humerus). Pain with or without a palpable mass is the most frequent clinical symptom. It may spread to other anatomic sites, particularly the lungs. (Experimental Factor Ontology, EFO_0000637)

Link: http://www.omim.org/entry/259500
Set type: phenotype
Association: gene-phenotype associations by literature evidence for phenotype-causing gene mutations
Measurement: association by literature curation

Genes (1):
- TP53 (tumor protein p53)
